GO term: AMP dimethylallyltransferase activity
Species: Arabidopsis thaliana
Database: Gene Ontology annotations
Description: Catalysis of the reaction: AMP + dimethylallyl diphosphate = N(6)-(dimethylallyl)adenosine 5'-phosphate + diphosphate.
Identifier: GO:0009824
Synonyms: 2-isopentenyl-diphosphate:AMP 2-isopentenyltransferase activity; 2-isopentenyl-diphosphate:AMP delta2-isopentenyltransferase activity; adenylate dimethylallyltransferase (AMP-dependent) activity
Parent terms: is a transferase activity, transferring alkyl or aryl (other than methyl) groups
Aspect: molecular function
Evidence codes: IBA biological aspect of ancestor; IDA direct assay; IEA electronic annotation; IMP mutant phenotype; ISS sequence or structural similarity; TAS traceable author statement

Genes annotated directly (8):
- IPT5 (isopentenyltransferase 5): enables, IMP PMID:15998742; IEA
- IPT8 (ATP/ADP isopentenyltransferase): enables, IBA; ISS PMID:11313355
- IPT1 (isopentenyltransferase 1): enables, IDA PMID:11313355; TAS PMID:11479373; IEA; IBA
- IPT3 (isopentenyltransferase 3): enables, IMP PMID:15998742; IEA
- IPT7 (isopentenyltransferase 7): enables, IMP PMID:15998742
- IPT6 (isopentenyltransferase 6): enables, IBA
- IPT4 (isopentenyltransferase 4): enables, IMP PMID:15998742; IBA; ISS PMID:11479373
- IPT2 (tRNAisopentenyltransferase 2): enables, IDA PMID:11313355
